cobalamin binding
Xenopus laevis, Gene Ontology annotations

Binding to cobalamin (vitamin B12), a water-soluble vitamin characterized by possession of a corrin nucleus containing a cobalt atom.

Identifier: GO:0031419
Synonyms: vitamin B12 binding
Parent terms: is a vitamin binding; is a tetrapyrrole binding; is a heterocyclic compound binding
Aspect: molecular function
Evidence codes: IEA electronic annotation

Genes annotated directly (2):
- mtr.L (5-methyltetrahydrofolate-homocysteine methyltransferase L homeolog): enables, IEA
- mmut.S (methylmalonyl-CoA mutase S homeolog): enables, IEA
